Hypoplastic finger
Homo sapiens, Enrichr library DisGeNET

Set type: genes associated with a disease
Resource: https://www.disgenet.org

Genes (21):
- BMPR1B (bone morphogenetic protein receptor type 1B)
- GNAS (GNAS complex locus)
- TBL1XR1 (TBL1X/Y related 1)
- FIG4 (FIG4 phosphoinositide 5-phosphatase)
- CHRNG (cholinergic receptor nicotinic gamma subunit)
- CHRND (cholinergic receptor nicotinic delta subunit)
- OFD1 (OFD1 centriole and centriolar satellite protein)
- SLC26A2 (solute carrier family 26 member 2)
- TRPS1 (transcriptional repressor GATA binding 1)
- TRPV4 (transient receptor potential cation channel subfamily V member 4)
- CHRNA1 (cholinergic receptor nicotinic alpha 1 subunit)
- SMAD4 (SMAD family member 4)
- NOG (noggin)
- TCTN3 (tectonic family member 3)
- PORCN (porcupine O-acyltransferase)
- GPX4 (glutathione peroxidase 4)
- RMRP (RNA component of mitochondrial RNA processing endoribonuclease)
- LRP4 (LDL receptor related protein 4)
- PCYT1A (phosphate cytidylyltransferase 1A, choline)
- HESX1 (HESX homeobox 1)
- ABCA12 (ATP binding cassette subfamily A member 12)
